SSE2
Saccharomyces cerevisiae, Enrichr library PPI Hub Proteins

Set type: proteins that physically interact with the named protein or belong to its complex
Resource: http://amp.pharm.mssm.edu/X2K

Genes (249):
MLC1, GET2, IDP3, RPM2, SMC2, MSN1, GCN2, SIR4, SEM1, YEL1, MYO1, FUN19, PRE2, MVP1, CPR6, SMC1, MRPL40, FAR11, RAD4, MTR4, THI11, LSM5, HSP104, DBF2, SNU66,
LYS20, MFB1, POX1, MDS3, CPR7, CIN1, HSP82, PRP22, HPA2, MEC3, APL3, BTN2, GIP3, MGM1, DAD1, RPN3, DLD3, RNR1, LAP2, PSK2, SSA3, ADE6, NAP1, NOT3, CDC34,
SAP185, NTO1, CHS3, UTP9, MNN1, RPL15B, FBA1, SUC2, SSA4, THO2, CTK1, CLU1, VPS8, HIF1, UTP8, NAT1, VMA2, OLA1, PNP1, PRT1, SIR2, PET8, SWP82, BRE2, MYO3,
ANT1, TIF5, SHS1, RTS1, DUO1, SUA7, MED2, AKR2, MRF1, UBP15, CTF4, GAR1, NAM2, BDH2, GYP6, HNT3, SRB5, DIN7, TRR1, YHM2, FMP45, ADE17, SAM2, MHP1, ALG9,
QRI7, CSR2, ELA1, CCP1, RIO1, BUD2, DHH1, CUE5, SAW1, PMT1, CWH41, ENP1, POL1, BAT2, SAM1, PUP2, CAF40, CWC24, PEX7, MRH4, SET2, CIN8, CYS4, MRPL3, CTM1,
CHC1, REB1, ECM2, SEC27, VPS75, UTP10, ELG1, MLP1, RPP1, RPL16A, GGA2, BUR6, RPC34, HSP42, ERG20, PSK1, ECM10, LSP1, AIP1, RPG1, ACK1, ATM1, TRK1, ARO8, ATF1,
RRP43, FMP40, ISW2, EPT1, NCR1, SIP5, CAT2, HSH155, HUL4, RTG2, PHD1, POB3, RAD50, HHT1, SEC7, MNT2, SSB2, SKI3, MSS2, GCD11, SPO74, NPT1, PET111, CFT2, CWC22,
HRD1, VTC1, STH1, MSM1, HFA1, ILV2, ELF1, RPN10, SPP382, MKK1, SMK1, URA3, RAM2, IRE1, HCA4, OCA1, EAF6, RPT3, URA2, RCO1, RKR1, MSC6, MRS2, MCM3, HRR25,
RRP12, UBP10, UBR2, SSA1, SMC6, DPL1, CBR1, RPS22B, BRR1, SPT16, TFC4, SSE2, ALA1, SUV3, FAR1, RPS18A, SSB1, BUB2, PTC4, ECM5, MES1, HOF1, IKI3, RRP5, DNA2,
RDI1, VPH2, FLO11, MET31, MLP2, PTA1, POL32, ADA2, ESC2, YOP1, EAF1, UTP22, ADR1, PRP8, NSE5, AVO1, GET4, SSE1, SGT2, RPS4A, ASE1, SHP1, ACE2, SSA2
